# ZBED6 (zinc finger BED-type containing 6)

Organism: Homo sapiens
Source: ChEA3 tissue library, fibroblast
Content: genes co-expressed with the factor in samples of this tissue

Co-expressed genes (300):
AP000769.1 ELK4 ATM NFAT5 AKAP13 RP11-635N19.2 PEAK1 MED13 TMPPE TRPS1 DSEL ZNF460 SFT2D2 HIPK3 CFLAR SLC2A3P4 SMG1P3 SETX SMG1P1 VMP1 YOD1 MAML2 TAOK1 MED13L KIF13A
RNF169 MACF1 RNF213 TIGD1 VCPIP1 PCNX1 ARHGAP5 NUFIP2 HOOK3 BMPR2 SMG1 DST RP11-17E4.1 VPS13B ZC3H11A PNRC1 ACOX1 NFKBIZ BACH1 PRKG1 CHD2 LPP DDX6 CRYBG3 TANC2
NBEAL1 SZT2 WDFY3 FNDC3B CLN5 FAT4 TCF4 SLFN5 AGO3 NOTCH2NLA NF1 UTRN MBD5 TIPARP S1PR3 DNM1P51 TNKS CBLB CH17-472G23.4 FAT1 VPS13C RP3-522J7.5 FRYL ENTPD7 SLC16A7
HAPSTR1 HECTD1 WDR26 RP11-445J14.1 NEDD4 MON2 SOCS3 ANKRD50 TEAD1 SPDYE16 NOTCH2 PCDH18 RP11-278C7.2 XRN1 KIAA1328 SMAD4 MCL1 FAM241A PPFIBP1 TAS2R9 TCP11L2 ERBIN PABPC4L ZKSCAN8 TANC1
CDK6 HECW2 AFF4 AK3P5 HELZ BIRC6 OPHN1 ZZEF1 FOSL2 NOPCHAP1 AHR GOLGB1 TRIP12 KLF7 MTRNR2L4 TMF1 CDKN1B BLOC1S6 ARHGAP21 POMK SLC10A1 CEP350 VCAN RP11-578F21.1 DOCK1
PTPN14 AC004813.1 MTND4P15 ASH1L HNRNPA1P49 BRAF ODF2L DOCK7 BLTP1 SLC25A39P1 SMAD2 GPATCH2L TRA2B RASAL2 EPC2 GSK3B KMT2C NCOA3 ZNF264 ARHGEF12 RP11-437B10.1 VGLL3 WDFY2 REL NBPF1
DMXL1 MAP3K2 RC3H1 ERCC6L2 ATP9B RLIM NBAS RIC1 DOCK10 MORC4 SULT1B1 SOD2 TMEM45A FRK CYSLTR1 TEP1 COBLL1 PALM2AKAP2 ARFGEF2 PDE1C DUSP1 ANKRD17 TUT7 ASCC3 WDPCP
CFAP54 KYNU TMEM182 SNX32 FTO CDC42EP3P1 APOL6 ZEB2 ATG2B FARP2 UBR3 TRPM7 SACS MYCBP2 ACAP2 SMAD5 ZNF621 SNTB2 RP11-193I22.2 SPECC1 INPP4B ADAMTSL3 NBPF10 SCAF11 ABL2
RASSF8 MTRNR2L6 FEZ2 RSRP1 WNT5A AFF1 KPNA5 MIPOL1 FBXO30 FSIP2 RP11-75A9.3 SYNE3 DNAJC10 RP11-631M21.7 AC010970.2 PURB TRIO DYRK1A ZNF106 TMEM212 ITPRIPL2 MBNL1 SYNE1 AMOTL1 RP11-719K4.7
GLS CLK1 HIVEP1 SLC30A1 LAMA2 FER PSD3 ATXN7 TUBB3P2 OR7E100P PDGFRA PHF20L1 PPP1R15B CAMSAP2 DOCK11 FAM228B DYRK2 RELL1 SMC5 AHNAK CPLANE1 AAK1 TASOR2 INTU PDLIM5
MTR TTC3 ZNF451 SP3 CFAP69 HIPK1 SPATA31G1 MEGF11 PRDM2 APBB2 PBRM1 IQGAP1 DNAJC13 TJP1 VIRMA FRMD6 BNIP3P8 UBR4 GLIS3 EPG5 ZNF217 SLC38A2 CREBZF FRS2 CDK12
GPR79P MTCO1P29 BMP2K TBC1D8B USF3 B4GALNT2 AL023806.1 ATP10D APPBP2 KLF9 CHD6 ZNF280D ACOT11 NDUFB5P2 PLEKHM3 RP11-84A14.6 AKAP11 SLC8A1 ANKIB1 ERN1 SECISBP2L ERCC6 ATL3 NUDT19P4 PDE4DIP
